Organism: Homo sapiens
Source: miEAA, miRTarBase mature

microRNAs (38):
- hsa-miR-1236-5p
- hsa-miR-130a-5p
- hsa-miR-1915-3p
- hsa-miR-23a-3p
- hsa-miR-23b-3p
- hsa-miR-23c
- hsa-miR-24-3p
- hsa-miR-3125
- hsa-miR-3167
- hsa-miR-3170
- hsa-miR-3174
- hsa-miR-3190-3p
- hsa-miR-380-5p
- hsa-miR-4284
- hsa-miR-4289
- hsa-miR-4299
- hsa-miR-4456
- hsa-miR-4474-3p
- hsa-miR-4752
- hsa-miR-4765
- hsa-miR-548q
- hsa-miR-5572
- hsa-miR-563
- hsa-miR-6079
- hsa-miR-615-5p
- hsa-miR-671-5p
- hsa-miR-6730-5p
- hsa-miR-6737-5p
- hsa-miR-6764-5p
- hsa-miR-6812-5p
- hsa-miR-6819-5p
- hsa-miR-6828-5p
- hsa-miR-6833-5p
- hsa-miR-6855-5p
- hsa-miR-7113-5p
- hsa-miR-7704
- hsa-miR-7978
- hsa-miR-876-5p

microRNA set: C8orf58
